Gene set: middle ear morphogenesis
Species: Homo sapiens
Database: Harmonizome dataset GO Biological Process Annotations 2023
Description: The process in which the anatomical structures of the middle ear are generated and organized. The middle ear is the air-filled cavity within the skull of vertebrates that lies between the outer ear and the inner ear. It is linked to the pharynx (and therefore to outside air) via the Eustachian tube and in mammals contains the three ear ossicles, which transmit auditory vibrations from the outer ear (via the tympanum) to the inner ear (via the oval window). (Gene Ontology, GO_0042474)
Link: http://amigo.geneontology.org/amigo/term/GO_0042474
Set type: biological process
Association: gene-biological process associations from curated gene annotations
Measurement: association by literature curation

Genes (5):
- GSC (goosecoid homeobox)
- NOG (noggin)
- OSR2 (odd-skipped related transciption factor 2)
- OXSR1 (oxidative stress responsive kinase 1)
- TBX1 (T-box transcription factor 1)
